Organism: Homo sapiens
Source: Enrichr library Rummagene signatures
Set type: gene sets mined from supplementary tables of open-access papers
Resource: https://rummagene.com/

Labelled up (172):
ACTN1, ADGRG3, ADM, AEN, AGPAT5, AK1, ALDH4A1, ALDOA, ANKRD37, ANO3, ARAP2, ARRDC3, ASS1, BAX, BEX1, BEX2, BHLHE40, BNIP3, CAD, CALD1, CCND1, CCND2, CCNG1, CD81, CDC34,
CDK6, CDKN1A, CEP170B, CKAP2, COMMD3, COX6B2, CPNE2, CPPED1, CPT1C, CTHRC1, CTSE, DAPK1, DCXR, DDIAS, DDIT4, DDIT4L, DDX3Y, DEF6, DNAI1, DUSP5, EGLN1, EGLN3, EI24, EIF4EBP1, ENG,
EPHX2, ERCC5, ERO1A, ESRRG, EXOC4, FAM162A, FAM181B, FAT1, FBN2, FBXW9, FGF19, FOXB1, FOXL2, FOXO3, FST, GALK1, GGTA1, GPC3, GPI, GRHPR, GRIA3, GTSE1, HIGD1A, HK2, HNRNPA1,
HNRNPA1L2, HNRNPA1L3, HSPA1B, ID1, IFT20, IGDCC4, IGF2R, ITGA8, ITGA9, KLHL26, KRT19, LDHA, LIN28A, LNPEP, LPP, LRRFIP1, LYPD1, MAB21L3, MAP3K20, MAPKAPK3, MIX23, MT1X, MT2A, MTM1, NAV1,
NDUFB6, NKX6-2, NME4, NOMO1, NOMO2, NOMO3, NR6A1, P3H2, P4HA1, PALM2AKAP2, PEG3, PERP, PFDN2, PFKL, PFKP, PGK1, PGM1, PHLDA3, PIDD1, PIERCE1, PIEZO1, PLA2G12A, PLK2, PLXDC2, PMAIP1,
POLR2K, PRELID2, PROS1, PRTG, PSRC1, PTK7, PTP4A3, PTPN14, RBM38, RNF126, RNF169, RPGRIP1, RPL36, RPS19, S100A10, SALL4, SERPINE2, SESN2, SF3B5, SLC19A2, SLC2A1, SLC2A14, SLC2A3, SLC39A7, SLC66A3,
SNAI1, SNRPF, SRRM2, SYNM, TAP1, TBX3, TIMM17A, TMEM255A, TNC, TP53, TP53INP1, TPD52L1, TPI1, TRIM27, TRIM6, VCAN, VEGFA, WNT10B, WNT3A, ZMAT3, ZNF365, ZNF688

Gene list: PMC7672319-mmc4.xlsx-ApoptosisMSigDB62 ORdeath-MARTORIATI MDM4 TARGETS NEUROEPITHELIUM UP
Study: PMC7672319
